Organism: Homo sapiens
Source: miEAA, GO Annotations indirect mature

microRNAs (538):
hsa-miR-5706, hsa-miR-4651, hsa-miR-6729-5p, hsa-miR-655-5p, hsa-miR-3137, hsa-miR-4257, hsa-miR-6840-3p, hsa-miR-518c-5p, hsa-miR-205-5p, hsa-miR-4787-3p, hsa-miR-6127, hsa-miR-31-5p, hsa-miR-3913-5p, hsa-miR-4735-3p, hsa-miR-505-5p, hsa-miR-4772-3p, hsa-miR-134-5p, hsa-miR-3118, hsa-miR-519a-3p, hsa-miR-519b-3p, hsa-miR-212-3p, hsa-miR-5690, hsa-miR-135b-3p, hsa-miR-2110, hsa-miR-4760-3p,
hsa-miR-4252, hsa-miR-3929, hsa-miR-1303, hsa-miR-4284, hsa-miR-186-5p, hsa-miR-5701, hsa-miR-625-5p, hsa-miR-548k, hsa-miR-190b-5p, hsa-miR-181b-2-3p, hsa-miR-381-5p, hsa-miR-3192-5p, hsa-miR-93-5p, hsa-miR-4737, hsa-miR-548j-5p, hsa-miR-146b-5p, hsa-miR-508-5p, hsa-miR-4271, hsa-miR-4664-5p, hsa-miR-3908, hsa-miR-3150b-5p, hsa-miR-3927-5p, hsa-miR-4712-5p, hsa-miR-101-3p, hsa-miR-650,
hsa-miR-8485, hsa-miR-4420, hsa-miR-519c-3p, hsa-miR-378a-5p, hsa-miR-887-5p, hsa-miR-1258, hsa-miR-548bb-5p, hsa-miR-4304, hsa-miR-7162-5p, hsa-miR-6510-3p, hsa-miR-6833-3p, hsa-miR-1247-3p, hsa-miR-520e-3p, hsa-miR-301b-3p, hsa-miR-4729, hsa-miR-548x-5p, hsa-miR-548e-3p, hsa-miR-4723-3p, hsa-miR-6774-5p, hsa-miR-512-3p, hsa-miR-608, hsa-miR-377-3p, hsa-miR-6857-5p, hsa-miR-20b-3p, hsa-miR-6730-5p,
hsa-miR-34b-5p, hsa-miR-548ak, hsa-miR-559, hsa-miR-5692b, hsa-miR-377-5p, hsa-miR-1277-5p, hsa-miR-4775, hsa-miR-770-5p, hsa-miR-548h-5p, hsa-miR-203a-3p, hsa-miR-4496, hsa-miR-411-5p, hsa-miR-302b-3p, hsa-miR-1306-5p, hsa-miR-576-3p, hsa-miR-193b-5p, hsa-miR-526b-5p, hsa-miR-6126, hsa-miR-4290, hsa-miR-658, hsa-miR-1909-3p, hsa-miR-342-5p, hsa-miR-329-3p, hsa-miR-4524b-3p, hsa-miR-410-3p,
hsa-miR-4272, hsa-miR-219b-3p, hsa-miR-181c-5p, hsa-miR-6807-5p, hsa-miR-6849-3p, hsa-miR-548ad-5p, hsa-miR-3674, hsa-miR-511-3p, hsa-miR-211-5p, hsa-miR-548aj-5p, hsa-miR-548au-5p, hsa-miR-6812-5p, hsa-let-7f-5p, hsa-miR-1266-3p, hsa-miR-6499-3p, hsa-miR-6821-3p, hsa-miR-6722-3p, hsa-miR-1262, hsa-miR-3183, hsa-miR-6720-5p, hsa-miR-34a-5p, hsa-miR-5579-5p, hsa-miR-6133, hsa-miR-3166, hsa-miR-451b,
hsa-miR-449c-5p, hsa-miR-301a-3p, hsa-miR-4766-3p, hsa-miR-200a-5p, hsa-miR-200b-5p, hsa-miR-6090, hsa-miR-548am-5p, hsa-miR-485-3p, hsa-miR-6069, hsa-miR-588, hsa-miR-16-5p, hsa-miR-4688, hsa-miR-4725-3p, hsa-miR-3941, hsa-miR-26b-3p, hsa-miR-1271-5p, hsa-miR-493-3p, hsa-miR-142-3p, hsa-miR-3121-3p, hsa-miR-499a-3p, hsa-miR-4768-5p, hsa-miR-504-5p, hsa-miR-193b-3p, hsa-miR-184, hsa-miR-30c-5p,
hsa-miR-7155-5p, hsa-miR-548aq-5p, hsa-miR-3120-3p, hsa-miR-340-5p, hsa-miR-4703-5p, hsa-miR-24-3p, hsa-miR-125b-5p, hsa-miR-6867-5p, hsa-miR-152-3p, hsa-miR-549a-3p, hsa-miR-6737-5p, hsa-miR-513a-5p, hsa-miR-548p, hsa-miR-4781-3p, hsa-miR-4768-3p, hsa-miR-6769b-3p, hsa-miR-4537, hsa-miR-1208, hsa-miR-603, hsa-miR-3924, hsa-miR-372-3p, hsa-miR-4649-3p, hsa-miR-548c-5p, hsa-miR-335-5p, hsa-miR-486-3p,
hsa-miR-584-5p, hsa-miR-503-5p, hsa-miR-653-3p, hsa-miR-4756-5p, hsa-miR-4720-3p, hsa-miR-7704, hsa-miR-519d-3p, hsa-miR-1249-3p, hsa-miR-6890-3p, hsa-miR-204-5p, hsa-miR-4510, hsa-miR-216a-3p, hsa-miR-222-3p, hsa-miR-6806-5p, hsa-miR-665, hsa-miR-4649-5p, hsa-miR-151a-3p, hsa-miR-129-1-3p, hsa-miR-25-5p, hsa-miR-4328, hsa-miR-29c-3p, hsa-miR-199a-5p, hsa-miR-5680, hsa-miR-338-5p, hsa-miR-6820-3p,
hsa-miR-4501, hsa-miR-320a-3p, hsa-miR-221-3p, hsa-miR-4279, hsa-miR-6854-5p, hsa-miR-504-3p, hsa-miR-216a-5p, hsa-miR-29a-3p, hsa-miR-4280, hsa-miR-548aw, hsa-miR-331-5p, hsa-miR-4690-3p, hsa-miR-676-3p, hsa-miR-98-5p, hsa-miR-26b-5p, hsa-miR-100-3p, hsa-miR-7157-5p, hsa-miR-8054, hsa-miR-1273h-3p, hsa-miR-520c-3p, hsa-miR-6810-5p, hsa-miR-5591-5p, hsa-miR-302a-3p, hsa-miR-590-3p, hsa-miR-548a-5p,
hsa-miR-548i, hsa-miR-374b-5p, hsa-miR-6871-5p, hsa-miR-548av-5p, hsa-miR-20b-5p, hsa-miR-8060, hsa-miR-548l, hsa-miR-5589-3p, hsa-miR-548ap-5p, hsa-miR-3190-5p, hsa-miR-30e-5p, hsa-miR-7-5p, hsa-miR-3123, hsa-miR-498-5p, hsa-miR-5003-3p, hsa-miR-3163, hsa-miR-454-3p, hsa-miR-196a-5p, hsa-miR-6129, hsa-miR-6763-5p, hsa-miR-668-5p, hsa-miR-636, hsa-miR-6872-3p, hsa-miR-4736, hsa-miR-181a-5p,
hsa-miR-1827, hsa-miR-7110-3p, hsa-miR-4504, hsa-miR-4716-5p, hsa-miR-124-3p, hsa-miR-4725-5p, hsa-miR-548ab, hsa-miR-6790-3p, hsa-miR-4305, hsa-miR-92b-3p, hsa-miR-1252-3p, hsa-miR-137-3p, hsa-miR-877-5p, hsa-miR-7111-3p, hsa-miR-375-3p, hsa-miR-4804-5p, hsa-miR-5581-3p, hsa-miR-520d-3p, hsa-miR-6743-5p, hsa-miR-517-5p, hsa-miR-122-5p, hsa-miR-190a-5p, hsa-miR-548s, hsa-miR-4635, hsa-miR-5684,
hsa-miR-1296-5p, hsa-miR-122b-5p, hsa-miR-6864-5p, hsa-miR-615-3p, hsa-miR-6893-5p, hsa-miR-3658, hsa-miR-4295, hsa-miR-6760-3p, hsa-miR-30b-5p, hsa-miR-1181, hsa-miR-374c-5p, hsa-miR-4538, hsa-miR-766-3p, hsa-miR-940, hsa-miR-4763-3p, hsa-miR-6817-3p, hsa-miR-30d-5p, hsa-miR-3150a-5p, hsa-miR-3122, hsa-miR-3150a-3p, hsa-miR-1910-3p, hsa-miR-331-3p, hsa-miR-369-3p, hsa-miR-548o-5p, hsa-miR-4778-5p,
hsa-miR-4701-3p, hsa-miR-4785, hsa-miR-6516-5p, hsa-miR-6720-3p, hsa-miR-21-5p, hsa-miR-764, hsa-miR-96-5p, hsa-miR-6832-5p, hsa-miR-455-3p, hsa-miR-19b-3p, hsa-miR-4661-5p, hsa-miR-1265, hsa-miR-374a-5p, hsa-miR-181b-3p, hsa-miR-132-3p, hsa-miR-3664-5p, hsa-miR-34b-3p, hsa-miR-4522, hsa-miR-362-3p, hsa-miR-197-3p, hsa-miR-4490, hsa-miR-223-3p, hsa-miR-106b-5p, hsa-miR-367-3p, hsa-miR-1304-3p,
hsa-miR-6820-5p, hsa-miR-130b-3p, hsa-miR-483-5p, hsa-miR-6890-5p, hsa-miR-760, hsa-miR-4789-5p, hsa-miR-2682-5p, hsa-miR-6726-5p, hsa-miR-486-5p, hsa-miR-6787-3p, hsa-miR-4478, hsa-miR-3664-3p, hsa-miR-3919, hsa-miR-4755-3p, hsa-miR-493-5p, hsa-miR-3922-3p, hsa-miR-6511a-3p, hsa-miR-6086, hsa-miR-4473, hsa-miR-548w, hsa-miR-506-3p, hsa-miR-4430, hsa-miR-554, hsa-miR-19a-3p, hsa-miR-92a-3p,
hsa-miR-7150, hsa-miR-22-3p, hsa-miR-6873-3p, hsa-miR-520f-3p, hsa-miR-192-5p, hsa-miR-548g-5p, hsa-miR-520b-3p, hsa-miR-6736-5p, hsa-miR-4267, hsa-miR-520a-5p, hsa-miR-6726-3p, hsa-miR-2392, hsa-miR-6512-3p, hsa-miR-182-5p, hsa-miR-144-3p, hsa-miR-6819-5p, hsa-miR-1228-5p, hsa-miR-3177-5p, hsa-miR-6513-5p, hsa-miR-6808-5p, hsa-miR-148a-3p, hsa-miR-484, hsa-miR-615-5p, hsa-miR-155-5p, hsa-miR-629-3p,
hsa-miR-516a-3p, hsa-miR-6130, hsa-miR-130a-3p, hsa-miR-30a-5p, hsa-miR-4701-5p, hsa-miR-4453, hsa-miR-1183, hsa-miR-4678, hsa-miR-3187-3p, hsa-miR-4433a-3p, hsa-miR-1-3p, hsa-miR-7977, hsa-miR-4782-5p, hsa-miR-4739, hsa-miR-3925-3p, hsa-miR-3714, hsa-miR-488-5p, hsa-miR-6747-5p, hsa-miR-6736-3p, hsa-miR-3934-5p, hsa-miR-5585-3p, hsa-miR-7-1-3p, hsa-miR-6800-3p, hsa-miR-215-5p, hsa-miR-302c-3p,
hsa-miR-548y, hsa-miR-6083, hsa-miR-7852-3p, hsa-miR-302f, hsa-miR-3180-5p, hsa-miR-9-5p, hsa-miR-4695-5p, hsa-miR-3176, hsa-miR-6832-3p, hsa-miR-3120-5p, hsa-miR-6074, hsa-miR-4753-3p, hsa-miR-5692c, hsa-miR-199b-5p, hsa-miR-3976, hsa-miR-548ay-5p, hsa-miR-552-5p, hsa-miR-6511a-5p, hsa-miR-130b-5p, hsa-miR-2355-3p, hsa-miR-3681-3p, hsa-miR-8063, hsa-miR-2115-5p, hsa-miR-4685-3p, hsa-miR-3678-3p,
hsa-miR-4705, hsa-miR-125a-5p, hsa-miR-200c-3p, hsa-miR-143-3p, hsa-miR-660-3p, hsa-miR-6780b-5p, hsa-miR-10b-5p, hsa-miR-373-3p, hsa-miR-651-5p, hsa-miR-5685, hsa-miR-324-3p, hsa-miR-27a-3p, hsa-miR-651-3p, hsa-miR-206, hsa-miR-892a, hsa-miR-936, hsa-miR-125a-3p, hsa-miR-516b-5p, hsa-miR-342-3p, hsa-miR-3612, hsa-miR-640, hsa-miR-338-3p, hsa-miR-548az-3p, hsa-miR-6888-3p, hsa-miR-3160-5p,
hsa-miR-516b-3p, hsa-miR-3666, hsa-miR-302e, hsa-miR-7-2-3p, hsa-miR-6791-5p, hsa-miR-3622b-5p, hsa-miR-548ar-5p, hsa-miR-3164, hsa-miR-5697, hsa-miR-5011-5p, hsa-miR-449b-3p, hsa-miR-5588-3p, hsa-miR-2277-3p, hsa-miR-920, hsa-miR-4292, hsa-miR-190a-3p, hsa-miR-4268, hsa-miR-32-5p, hsa-miR-4287, hsa-miR-129-2-3p, hsa-miR-548as-5p, hsa-miR-548b-5p, hsa-miR-655-3p, hsa-miR-129-5p, hsa-miR-4300,
hsa-miR-3189-3p, hsa-miR-708-5p, hsa-miR-1228-3p, hsa-miR-6804-3p, hsa-miR-128-3p, hsa-miR-587, hsa-miR-4774-5p, hsa-miR-635, hsa-miR-6073, hsa-miR-20a-5p, hsa-miR-18a-5p, hsa-miR-4804-3p, hsa-miR-548a-3p, hsa-miR-3652, hsa-miR-4650-3p, hsa-miR-548d-5p, hsa-miR-302d-3p, hsa-miR-539-3p, hsa-miR-363-3p, hsa-miR-2467-3p, hsa-miR-6809-3p, hsa-miR-223-5p, hsa-miR-4438, hsa-miR-548ar-3p, hsa-miR-3910,
hsa-miR-548e-5p, hsa-miR-1321, hsa-miR-103a-2-5p, hsa-miR-767-5p, hsa-miR-3130-3p, hsa-miR-4771, hsa-miR-148b-3p, hsa-miR-1207-5p, hsa-miR-450a-1-3p, hsa-miR-6827-5p, hsa-miR-1468-3p, hsa-miR-3942-5p, hsa-miR-548ae-5p, hsa-miR-27b-3p, hsa-miR-548f-3p, hsa-miR-4719, hsa-miR-450a-2-3p, hsa-miR-103b, hsa-miR-4254, hsa-miR-26a-5p, hsa-miR-18b-5p, hsa-miR-3692-3p, hsa-miR-3614-3p, hsa-miR-6507-3p, hsa-miR-4777-3p,
hsa-miR-17-5p, hsa-miR-5582-3p, hsa-miR-4310, hsa-miR-520a-3p, hsa-miR-218-5p, hsa-miR-25-3p, hsa-miR-4435, hsa-miR-2114-5p, hsa-miR-525-5p, hsa-miR-6511b-3p, hsa-miR-618, hsa-miR-548f-5p, hsa-miR-4722-5p

microRNA set: cytokine binding (GO:0019955)
